MP_ABNORMAL_HEART_SIZE
Mus musculus, MSigDB 2026.2.Mm, Mammalian Phenotype Ontology

change from normal in the physical magnitude of the cardiac muscle or any of its component structures

Exact source: MP:0005406

Members (1238):
Spmap2l, Nos1, Klhl6, Fbxo25, Bcl2l15, Hspb1, Zfpm2, Srsf5, Mecp2, Coq2, Asah1, Dnajb4, Sumo1, Pank2, Lemd2, Ppp3cb, Dazap1, Emc8, Plppr5, Ergic2, Nono, Tbl1xr1, Agl, Pgm1, Ankrd26,
Ptger1, Cdk13, Tbc1d25, Pias1, Eif2b5, Epb41l5, Thra, Ndufs3, Scnn1b, Sgcg, Traf7, Trak1, Stim1, Disc1, Pdcd10, Hectd3, Rpe, Tnni3, Sos1, Clxn, Nfatc1, Tgfbr3, Csnk2a1, Pdp1, Pofut1,
Galnt12, Adgrf1, Nppa, Cdk19, Ccl28, Zfp7, Alkbh7, Postn, Ift25, Mapkapk3, Clnk, Shisa6, Smarcad1, Ecsit, Uvrag, Plce1, Ppp1r12b, Zfat, Dcaf8, Fam167a, Lrp1, Platr4, Tal1, Acsl4, Peli1,
Krtap8-1, Amigo3, Lrrc15, Pitx2, Smtn, Acsl5, Gas2l3, Zfp398, Trim54, Tmem132a, Gp2, Cdkn1b, Ep300, Sod3, Luc7l, Hirip3, Erbb2, Sirt1, Atp8b1, Adm, Ank1, Med24, Fam124a, Elof1, Pparg,
Hmgb1, Nrxn2, Nek2, Mgrn1, Gimap6, Corin, Pcsk9, Inpp5f, Fgfr1, Arl16, Zc2hc1c, Tceanc2, Hand2, Myoz2, Cast, Adamtsl2, Ankub1, Vdr, Ppp4c, Sec24b, Ssbp2, Eloa, Erap1, Nhlrc3, Cab39l,
Map3k7, Fam120c, Cav1, Gm10851, Entr1, Tmem203, Fendrr, Fhip1b, Cnot7, Lrrtm2, Lhx5, Sirt7, Fbxw25, Egfr, Nudt19, Dnaaf4, Tnks, Lrp6, Mmachc, Parva, Pnma1, Agt, Terc, Lamp2, Cln6,
Asxl2, Rbpms, Pcsk4, Cryab, Atg7, Adipoq, Nprl3, Nodal, Scn5a, Pla2g4b, Slc6a3, Tgfb2, Usp54, Etv6, Lztr1, Dgat2l6, Casp8, 1700008P02Rik, Whrn, Calb1, Aldh2, Mir145a, E2f6, Sstr2, Pla2g2f,
Gnb4, Pdlim3, Bscl2, Scg5, Sik2, Ube2a, Fbxw5, Cap2, Prss1, Ttn, Ezh2, Tmem237, Evc, Stox2, Far2, Tmem181a, Por, Limk1, Bhlhe40, Il6, Arhgef12, Kif26b, Cdh2, Gpld1, Cops8,
Foxh1, Ghr, Gm5148, Lst1, Lgr6, Prdm14, Srcin1, Asb10, Dbnl, Pkd1, Slc35b4, Ptpn14, Spink13, Hdac2, Vcpkmt, Hcfc2, Grin2b, Nipbl, Mplkip, Aifm1, Sik1, Kiss1r, Foxp3, Slc8a1, Ctsl,
Vav3, Gas6, Btbd18, Bicra, Mllt10, Pln, Otx2, Dkk4, Prss55, Fbxl3, Bbs12, Myo3b, Kctd5, Fancc, Fnip1, Cst6, Ccdc110, Cln8, Cd36, Zswim8, Efemp2, Rnf14, Arhgap12, Kctd9, Ywhae,
Ncoa5, Pou2f3, Mrps25, Raf1, Tmem94, Nos1ap, Gucy1a1, C1qtnf12, Ctsa, Tenm4, Psmd9, Mus81, Rbm20, Sanbr, Kcnh8, Pramel17, Qki, Ier5l, 3425401B19Rik, Hoxa1, Fam161b, Ntf3, Hmga1, Myo6, Slitrk2,
Duox2, Rhpn1, Kif3a, Serpinb9, Dtx4, Spred1, Ttc39a, Mtus1, Rab5a, Amn, Esr2, Pan2, Adh6a, Slc9b1, Vamp4, Krt1, Gsk3a, Marchf8, Tnxb, Hdgfl1, Nox4, Unc119, Cacna1i, Fhod1, Traf6,
Wfdc2, Dsg2, Adamts2, Aldh1a2, Akap13, Dusp18, Dapl1, Eda, Letm1, Rnf34, Sgcd, Tmprss6, Snhg14, Marchf3, Fam161a, H2-M5, Tle4, Ift122, Vip, Tcap, Taco1, Ahr, Tgds, Gaa, Trh,
Pnpla2, Emd, Hsd17b11, Ddias, Rnd3, Rnf208, Cfap20dc, Pmch, Fat3, Klk1, Abca1, Hopx, Padi4, Mycbp2, Ncbp3, Hspb7, Abcg5, Zfp52, Serac1, Lrp2, Dnttip1, Snord50a, Ide, Nfx1, Amotl2,
Smarca1, Flt3, Snord50b, Sprr3, Notch3, Fam120a, Steap3, Kif16b, Bysl, Lep, Rbms1, Rrad, Cxadr, Hspg2, Smoc1, Cpb2, Crocc2, Hdac5, Glrb, Ncoa6, Kdm6a, Sap130, Tsc2, Casq2, Elovl5,
Cand1, Lmna, Nmt1, Hsd17b1, Ly6e, Tdg, Slc4a1, Trim55, Trappc10, Ly6g6d, Mapk3, Amer1, Fstl3, Lactb, Tsnax, Niban1, Chd7, Synm, Sema3a, Ccdc25, Macroh2a2, Ifi204, Amelx, Ccdc124, Pfkm,
Cbx1, Arid1b, Timp3, Pcsk5, Birc6, Bbox1, Clcn1, Rab36, Mapk1, Pofut2, Cyb561, Hs3st3a1, Ap4e1, Spin4, Tyk2, Cabin1, Gsto2, Zc2hc1b, Eln, Hacl1, Nemf, Mrps12, Afg1l, Mir503hg, Ttll13,
Pibf1, Pkp2, Rassf1, Fkbp1a, Foxm1, Akap12, Rhag, Marveld2, Bbs5, Aars1, Frmd6, Mapkbp1, Itpa, Man2a1, Ctnnbip1, Cd2ap, Zscan10, Rttn, Sorbs2, Myl2, Grk5, Fam227b, Fes, Krt26, Slc2a4,
Tmem70, Grin2d, Morf4l1, Topors, Nmi, Ttc7, Ptpn11, Dcbld2, Gak, Il15, Tyro3, Nr1d1, Dsc2, Hsd17b3, Arg2, Ebf2, Fkbp1b, Igf2bp2, Adamtsl3, Cyp17a1, Rtl5, Ghrhr, Wnt5a, Bzw2, Prdm8,
Kcnq1, Slc9a1, Zfp521, Il24, Crygc, Pdcd1, Mos, Setd5, Lmod3, Daxx, Dusp6, Dll4, Mesd, Adgrg6, Hras, Esrp2, Casz1, Dap, Rbp4, Bltp1, Pgap2, Clip2, Sinhcaf, Bbx, Fancm,
Nucb1, Zkscan17, Snrk, Camk4, Cp, Fabp3, Ttll11, Fgd5, Th, Abtb1, Hsd11b2, Cactin, Med1, Vps13b, Dagla, Tsc1, Grk2, Crx, Wwtr1, Adora2a, Slc6a20b, Ldha, Krtap7-1, Lrig3, Izumo1r,
Vcl, Lnpep, Dedd, Trex1, Jam2, Dipk1a, Dguok, Plat, Grm6, Xpo1, Chrnb2, Zfp36l1, Grem2, Sema4d, Cav3, Rnf10, Vcam1, Ano5, Igf2, Osr1, Aplnr, Scarb1, Cbx5, Acvrl1, Mb,
Mapk11, Ovol2, Kdm1a, Rcc2, Lta, Acvr1c, Pacsin2, Sptbn1, Akr1d1, Myh6, Eng, Tekt1, Fgf9, Nek8, Cdk5rap1, Pdik1l, Tlr2, Msx1, Ergic3, Trim63, Acoxl, Pappa2, Dpm2, Grp, Robo1,
Nek6, Fdx2, Atg2b, Gucy2c, Nptn, Ccdc93, Phc1, Tmem107, Itgb3, Wnt3a, Notch1, Rap1gap2, Fgb, Mecr, Hand1, Prkg1, Ptprm, Fgf20, Itch, Fsd2, Vps33a, Klf15, Sox8, Col1a2, Rit1,
Tnnt2, Tfap4, Zmpste24, Cndp2, Selenop, Ldb3, Eaf2, Cfc1, Ate1, Tdo2, Vegfb, Scyl1, Tnf, Pcdha9, Sult1a1, Pskh1, Tbx5, Babam1, Prss35, Pate2, Robo3, Ctag2l2, Sall3, Ephb4, Cpvl,
Lama4, Gnas, Clcnkb, Ramp2, Slc45a3, Wt1, Shroom3, Epo, Wasf2, Ctnna3, Myh1, Eid3, Mks1, Hipk2, Hspb8, Pcbp3, Dusp16, Snrnp200, Cdk7, Mfng, Ssr1, Pabpc4, Rpl3l, Polg, Hcn1,
Iqck, Mef2c, Dnase1l2, Churc1, Pard3, Tab1, Ranbp10, Pgcka1, Cnot6l, Zfp593, Cnot3, Mmp21, Epb41l1, Duoxa2, Ly86, Card14, Erg, Esr1, Cisd2, Ppia, Jup, Acan, Dbn1, Rnf19b, Fbln1,
Crabp2, Agtr1a, Fbxw18, Mapk6, Spz1, Trim10, Nek10, Pepd, Itgav, Msn, Cyp51, Shld1, Cacnb3, Ddr2, Plaat3, Klf5, Tbx20, Pdlim7, Cd300e, Garin1b, Actn4, Ccr2, Letmd1, Flvcr1, Slco4c1,
Zfp14, Fhl2, Gars1, Irag1, Des, Tead1, Myzap, Mark2, Myc, Dnah5, Mpv17, Gpr142, Ube3c, Barx1, Bach1, Myl7, Asxl3, Mylk3, Ptchd4, Lrp11, Rbm22, Pla2g4a, Alpk3, Cimap1b, Nlrp9b,
Crlf2, Odc1, Xirp1, Mecom, Usp12, Atp13a3, Pde12, Lmod2, Mib1, Lats2, Fndc3b, Lrrc30, Ace, Ppp1r3c, Cacna1c, Nnat, Crebbp, Mrps34, Spag7, Fam221a, Klhl3, Btbd8, Htr2b, Gjb6, Arrb1,
Ier3, Mapk7, Pdcd6ip, Fubp1, Bmal1, Arhgap33, Dot1l, Kif6, Snx27, Lcn2, Dync1li1, Hmox2, Gata4, Npc1l1, Zer1, Irx4, Dpp9, Pate4, Ppp2r5c, Fhip2b, Cdk12, Mid1, Pabir2, Bltp2, Gab1,
Nexn, Ssh1, Parp8, Apc, Pth2r, Vnn3, Rab34, Nrde2, Dhx40, Rbpj, Slit3, Tnfrsf1a, Dach2, Pgc, Ddhd1, Vsig4, Atp5mg, F3, Dcp2, Gkn2, Cer1, Ascl5, Mon2, Hdac9, Abcc9,
Lhfpl6, Rasd1, Kras, 2810408A11Rik, Hspb2, Cacna2d2, Anxa1, Cdh3, Rilpl2, Calr, Cmtr2, Cygb, Prkab1, Tbc1d20, Ndufs6, Dpp8, Chst14, Tmem248, Igf2r, Cdk15, Chrd, Cog5, Maf, Zfp961, Abhd17c,
Il2ra, Elk1, Ube2f, Tspan32, Bod1, Huwe1, Foxg1, Rnf223, Sod2, Stk16, Sgta, Actc1dt, Tsc22d1, Sfrp1, Megf8, Lig4, Klf3, Pdgfrb, Jarid2, Ncf1, Hey2, Dhx57, Plagl1, Bmp10, Pierce1,
Rlim, Pcyox1l, Egln1, Fgfr2, Apobec1, Kctd1, Cngb3, Serf1, G2e3, Thbs4, Parp2, Fndc3a, Pnmt, Ryr2, Cmtm3, Thoc2, Rpl12, Gjc1, Osm, Tram1, Ppargc1a, Rab32, Rbl2, Tmem225, Gla,
Slc6a2, Fundc1, Ncor1, Cdc20, Epor, Actmap, Rgl1, Ccr3, Zbtb32, Chga, Ubtf, Lrp4, Fgf16, Ash1l, Jmjd6, Dmd, Mycn, Asb7, Rgs9, Epb41l4a, Tgfa, Zc3h8, Tkfc, Ptcd1, Tie1,
Ssu2, Ss18, Nrg1, Ache, Dnah11, Ebf1, Sparc, Mbtd1, Krt27, Il1r1, Ada, Trp53, Epha10, Tbc1d4, Atf2, Emsy, Tcirg1, Cyp11b1, Fxr1, Dkk1, Efnb2, Zfp787, Kcnmb1, Trappc2l, Fastk,
Hrh4, Naa38, Tph1, Ap1ar, Gys1, Tmem79, Hadha, Ica1l, Acp4, Gpi1, Spta1, Tnnc1, Neurl4, Stk38, Lepr, Hivep1, Vav2, Mir129-2, Ptprb, Rxra, Slit2, Men1, Slc22a5, Brd2, Lama5,
Or9g4, Mto1, Mettl6, Mir1a-2, Epas1, Fancg, Col1a1, Fam120b, Hoxa3, Wnk1, Nos3, Exoc3l2, Ric1, Gpx7, Atp2b1, Rab19, Hbegf, Wrap53, Slc25a35, Ptgs2, Zfp768, Ago2, Tfr2, Pdlim5, Ccr5,
Htra2, Tcf7l1, Obox7, Prkag2, Ptpn5, Mir21a, Ackr3, Mbd4, Tmprss2, Fbn2, Exd1, Cgref1, Mical2, Vegfa, Idua, Ube4b, Bmp3, Rmrp, Krt34, Xirp2, Hpdl, Eif2ak1, B3gnt7, Pdgfa, Ubp1,
Spata31f3, Stx11, Drd5, Kcng2, Gabrg2, Gle1, Fxyd1, Gipc1, Ciao2b, Clasp1, Sox14, Zfp236, Xrcc5, Foxo3, Fam185a, Slc6a6, Canx, Rnf31, Slc7a7, Fbxw9, Tmem175, Odf4, Agtr2, Dyrk1a, Apoe,
4931422A03Rik, Brinp3, Cops7a, Bcl7b, Tomm6, Grb14, Lrrc10, Rbm24, Tnfaip8l1, Bcas3, Klhl40, Krt17, Tmem100, Fbn1, Resp18, Rap1gds1, Nes, Abl1, Cntrl, Foxp1, Phf20l1, Bcl7a, Ak7, Cldn19, Tkt,
Rasa3, Braf, Neurl2, Notch2, Nuggc, Ncstn, Ddx54, 1700034E13Rik, Atp2a2, Prss54, Folr1, Thoc1, Vsig8, Psmb11, Rreb1, Atpaf1, Hmgxb4, Prdm16, H1f10, Dusp14, Fadd, Gja1, Lox, Htr1b, Kcnn4,
Dlc1, Ece1, Lrrc17, Hprt1, Dytn, Heph, Csrp3, Hand2os1, Ankrd17, Abca5, Txnrd2, Btaf1, Rasa1, Nelfa, Pax9, Mospd3, Wdr45, Spryd4, Ghrh, Mpdz, Adam19, Trappc1, Mideas, Sc5d, Zfp474,
Cfap299, AU021092, Agpat5, Mthfd2l, Ap2b1, Dennd10, Rcan1, Lancl2, Camk1d, Pglyrp4, Got2, Erp44, Adam17, Zfp42, Spp1, Acta2, Atp1a1, Galnt1, Six1, Shc1, Ltbp4, Nebl, Myh10, Lrrc25, Slc25a4,
Fgf13, Gapvd1, Acacb, Ptgis, Disp3, Gnrh1, Dcaf15, Mtg1, Dynlrb2, Dcaf5, Bmp4, Flrt2, Rab28, Wdr11, Pbrm1, Enpp1, Ube2b, Rnf168, Nfatc4, Aktip, Arb2a, Mc3r, Zfpm1, Prss21, Larp1,
Tgfbr2, Zfp418, Gnptab, Vegfd, Sptb, Chd2, Btg1, Slc38a7, Slc6a4, Rimklb, Ckmt2, Atr, Naa10, Bicral, Zbed4, Scel, Etfb, Tmem63c, Wdhd1, Cd27, Pdgfb, Cenpo, Mmp8, Dcdc2c, Kdm2a,
Smyd1, Map3k3, Tmem67, Ndst1, Nf1, Mybpc3, Naca, Pram1, Rhobtb3, Pikfyve, Gh, Nkx2-5, Prelid2, Gimap8, C9, Lasp1, 5430431A17Rik, Chic2, Gata5, Marveld3, Actc1, Kcnj8, Cyb5d2, Speg, Tmem255b,
Vgll4, Ccdc134, Snai2, Gabarapl2, Gabra5, Rab24, Pole2, Dydc2, Ace2, Nup153, 2510009E07Rik, Foxj1, Npr1, Adamts6, Fam53a, Gulo, Hsd17b4, Elmod1, Chtf18, Cybb, Rab39b, Gm45837, Calcrl, Rpa1, Igfbp2,
Hspa5, Srr, Lhcgr, Ntrk3, Cobl, Opa1, Cep68, Ins2, Commd9, Catsperz, Zrsr2, Mstn, Btbd7
